Organism: Homo sapiens
Source: GenCC gene-disease validity submissions

Genes (1):
- TBXA2R (thromboxane A2 receptor): moderate (autosomal dominant, PanelApp Australia) PMID:7929844 PMID:19828703

Disease: bleeding disorder, platelet-type, 13, susceptibility to
Identifier: MONDO:0800447
